Organism: Mus musculus
Source: Mouse Genome Informatics, Mammalian Phenotype annotations of single-gene genotypes

Genes whose perturbation gives this phenotype (4):
- Cd109 (CD109 antigen): Cd109<tm1Mat>/Cd109<tm1Mat> PMID:22846721
- Sgpp1 (sphingosine-1-phosphate phosphatase 1): Sgpp1<tm1(KOMP)Vlcg>/Sgpp1<tm1(KOMP)Vlcg> PMID:23637227
- Sharpin (SHANK-associated RH domain interacting protein): Sharpin<cpdm>/Sharpin<cpdm> PMID:8774148
- Trp63 (transformation related protein 63): Trp63<tm2.1Aam>/Trp63<tm3Aam> PMID:23775923; Trp63<tm2.1Aam>/Trp63<tm3.1Aam> PMID:23775923

Phenotype: thick epidermis stratum basale
increased thickness of the deepest layer of the epidermis, which is composed of dividing stem cells and anchoring cells
Identifier: MP:0009715
Synonyms: thick basal cell layer; thick basal layer; thick columnar layer; thick germinative layer; thick palisade layer; thick stratum basale epidermis
Parent terms: is a abnormal epidermis stratum basale morphology
